# regulation of nematode larval development

Organism: Caenorhabditis elegans
Source: Gene Ontology annotations
Aspect: biological process
Evidence codes: IMP mutant phenotype

Any process that modulates the rate, frequency, or extent of nematode larval development, the process whose specific outcome is the progression of the nematode larva over time, from its formation to the mature structure. Nematode larval development begins with the newly hatched first-stage larva (L1) and ends with the end of the last larval stage (for example the fourth larval stage (L4) in C. elegans). Each stage of nematode larval development is characterized by proliferation of specific cell lineages and an increase in body size without alteration of the basic body plan. Nematode larval stages are separated by molts in which each stage-specific exoskeleton, or cuticle, is shed and replaced anew.

Genes annotated directly (6):
- imp-2 (Intramembrane protease 2): involved in, IMP PMID:15469912
- sem-5 (Sex muscle abnormal protein 5): involved in, IMP PMID:1372395
- sep-1 (Separin homolog sep-1): involved in, IMP PMID:21878498
- tpst-1 (Protein-tyrosine sulfotransferase A): involved in, IMP PMID:15620690
- uggt-1 (UDP-Glucose Glycoprotein glucosylTransferase): involved in, IMP PMID:22073243
- uggt-2 (UDP-glucose:Glycoprotein Glucosyltransferase): involved in, IMP PMID:22073243

Further genes annotated to more specific terms (102):
- aak-2 (5'-AMP-activated protein kinase catalytic subunit alpha-2)
- apr-1 (Adenomatous polyposis coli protein;Adenomatous polyposis coli protein-related protein 1)
- ark-1 (Ack-related non-receptor tyrosine kinase)
- bckd-1B (2-oxoisovalerate dehydrogenase subunit beta, mitochondrial)
- blmp-1 (B lymphocyte-induced maturation protein 1 homolog)
- C17G10.13 (THAP-type domain-containing protein)
- chd-3 (Chromodomain-helicase-DNA-binding protein 3 homolog)
- che-3 (Cytoplasmic dynein 2 heavy chain 1)
- chs-2 (Chitin synthase chs-2;chitin synthase)
- crh-2 (CREB homolog crh-2)
- daf-1 (Cell surface receptor daf-1)
- daf-10 (Intraflagellar transport protein 122 homolog)
- daf-11 (Receptor-type guanylate cyclase daf-11;guanylate cyclase)
- daf-12 (Nuclear hormone receptor HR3;Nuclear hormone receptor family member daf-12)
- daf-14 (Smad-related protein daf-14)
- daf-16 (Forkhead box protein O)
- daf-18 (Phosphatidylinositol 3,4,5-trisphosphate 3-phosphatase and dual-specificity protein phosphatase daf-18)
- daf-2 (Insulin-like receptor subunit beta;Protein kinase domain-containing protein;receptor protein-tyrosine kinase)
- daf-22 (Non-specific lipid-transfer protein-like 2)
- daf-25 (Dauer abnormal formation protein 25)
- daf-28 (uncharacterized protein)
- daf-3 (Smad protein daf-3)
- daf-37 (G-protein coupled receptor daf-37)
- daf-38 (G-protein coupled receptor daf-38)
- daf-4 (Cell surface receptor daf-4;Serine/threonine-protein kinase receptor;receptor protein serine/threonine kinase)
- daf-5 (Ski protein homolog)
- daf-6 (SSD domain-containing protein)
- daf-7 (Dauer larva development regulatory growth factor daf-7)
- daf-8 (Smad protein daf-8)
- dbt-1 (Lipoamide acyltransferase component of branched-chain alpha-keto acid dehydrogenase complex, mitochondrial)
- dhs-28 (Ketoreductase domain-containing protein)
- dpl-1 (Transcription factor dpl-1)
- dpy-22 (Mediator of RNA polymerase II transcription subunit 12)
- drag-1 (Repulsive guidance molecule B homolog drag-1)
- efl-1 (E2F/DP family winged-helix DNA-binding domain-containing protein)
- egl-3 (Neuroendocrine convertase 2)
- egl-4 (cGMP-dependent protein kinase;cGMP-dependent protein kinase egl-4)
- ets-6 (Lin-15A/B-like domain-containing protein)
- F19F10.11 (HAT C-terminal dimerization domain-containing protein;Lin-15A/B-like domain-containing protein)
- fbxl-1 (F-box/LRR-repeat protein fbxl-1)
- gcy-12 (Receptor-type guanylate cyclase gcy-12)
- gei-4 (BZIP domain-containing protein)
- gen-1 (GEN1 Holliday junction resolvase homolog)
- gon-14 (HAT C-terminal dimerization domain-containing protein)
- hda-1 (Histone deacetylase 1)
- hpl-1 (Chromobox protein homolog hpl-1)
- hpl-2 (Chromobox protein homolog hpl-2)
- hsf-1 (Heat shock transcription factor hsf-1)
- ins-18 (INSulin related)
- ins-2 (putative insulin-like peptide beta-type 2)
- ins-3 (putative insulin-like peptide beta-type 3)
- ins-35 (INSulin related)
- ins-39 (INSulin related)
- ins-4 (putative insulin-like peptide beta-type 1)
- ins-6 (putative insulin-like peptide beta-type 5)
- ivph-3 (Inappropriate Vulval cell Proliferation Homolog)
- kpc-1 (Furin-like protease kpc-1)
- let-418 (Protein let-418)
- let-653 (Protein let-653)
- lin-13 (Zinc finger protein lin-13)
- lin-14 (Protein lin-14)
- lin-15A (Protein lin-15A)
- lin-15B (Protein lin-15B)
- lin-29 (C2H2-type domain-containing protein;Zinc finger transcription factor lin-29)
- lin-35 (Retinoblastoma-like protein homolog lin-35)
- lin-37 (uncharacterized protein)
- lin-38 (C2H2-type domain-containing protein)
- lin-42 (PAS domain-containing protein;Period protein homolog lin-42)
- lin-52 (Protein lin-52)
- lin-53 (putative histone-binding protein lin-53)
- lin-54 (CRC domain-containing protein;Protein lin-54)
- lin-8 (Protein lin-8)
- lin-9 (Protein lin-9)
- mac-1 (Protein mac-1)
- met-1 (Histone-lysine N-methyltransferase)
- met-2 (Histone-lysine N-methyltransferase met-2)
- mgrn-1 (RING-type E3 ubiquitin transferase)
- mig-32 (Polycomb group RING finger protein 3 homolog mig-32)
- osm-3 (Osmotic avoidance abnormal protein 3)
- par-4 (Serine/threonine-protein kinase par-4)
- pqm-1 (Zinc finger transcription factor pqm-1)
- prmt-1 (Protein arginine N-methyltransferase 1)
- pry-1 (Axin-like protein pry-1)
- rad-54.L2 (Helicase ARIP4;Helicase ATP-binding domain-containing protein)
- rund-1 (RUN domain-containing protein)
- sdz-19 (SKN-1 Dependent Zygotic transcript)
- sft-4 (Surfeit locus protein 4 homolog)
- sli-1 (E3 ubiquitin-protein ligase CBL)
- slx-1 (Structure-specific endonuclease subunit SLX1 homolog)
- spat-3 (E3 ubiquitin-protein ligase RING2 homolog spat-3)
- sra-13 (Serpentine receptor class alpha-13)
- strm-1 (Sterol 4-C-methyltransferase strm-1)
- swsn-1 (SANT domain-containing protein;SWI/SNF complex subunit SMARCC2;SWIRM-assoc_1 domain-containing protein)
- tam-1 (RING-type domain-containing protein)
- tra-4 (Zinc finger protein tra-4)
- trr-1 (Transcription-associated protein 1)
- ttx-3 (LIM/homeobox protein ttx-3)
- ubh-1 (Ubiquitin carboxyl-terminal hydrolase)
- unc-10 (Rab-3-interacting molecule unc-10)
- xpf-1 (DNA repair endonuclease XPF)
- Y32B12B.4 (Lin-15A/B-like domain-containing protein)
- ZK662.5 (uncharacterized protein)

Identifier: GO:0061062
Parent terms: is a regulation of post-embryonic development
Regulates: regulates nematode larval development
Child terms with annotated genes: positive regulation of nematode larval development (19); negative regulation of nematode larval development (70); regulation of dauer larval development (45); regulation of nematode larval development, heterochronic (3)
